Joubert Syndrome 28
Rattus norvegicus, Alliance of Genome Resources disease annotations

A Joubert syndrome that has material basis in homozygous or compound heterozygous mutation in the MKS1 gene on chromosome 17q23.

Identifier: DOID:0110997
Synonyms: JBTS28
Parent terms: is a Joubert syndrome; is a intellectual disability
Evidence codes: IEA electronic annotation

Associated genes (1):
- Mks1 (MKS transition zone complex subunit 1): implicated via orthology, IEA based on MKS1 (Hsa)
